Organism: Danio rerio
Source: FishEnrichr library Phenotype GeneRIF Predicted zscore
Set type: genes predicted for the term from their co-expression with genes already linked to it

Genes (93):
boc, myo18ab, trim63a, gamt, sox9a, itgb1a, smyd1a, col11a2, actc2, mef2ca, dusp6, ppp2r3a, dtnba, ngs, col4a5, pdlim7, myh10, rbm24b, actn3a, gatm, tnnt2c, macf1a, akt2, naca, smyhc1,
isl2a, nme2b.2, dmd, ybx1, myhz2, col4a6, cav3, hoxc9a, vdac2, frem1b, vclb, yap1, mybpc1, notch3, fbn3, col18a1a, rpl5a, col1a1b, smyd1b, amotl2a, tnnt3a, frem3, znf503, rapsn, fzd2,
jam3b, gja2, epha4a, myo1cb, cdon, ascl1b, lama5, mylpfa, hsp90aa1.1, atp1a2a, lrrc39, mybpc2b, stac3, capzb, gpib, cav1, smad1, itgav, vgll4b, zeb1b, plod1a, tnni2a.4, styxl2, msrb3, unc45b,
ptch2, fras1, ntn2, myo18aa, rock2a, cxcl12b, dld, fgfr2, cdh2, chrnd, flncb, meis1b, tmod4, rab11a, mdka, cemip2, rtn4a, lfng

Gene set: myofibril assembly
